Factor: TFCP2L1 (transcription factor CP2 like 1)
Species: Homo sapiens
Database: ChIP-Atlas target genes
Method: ChIP-seq peaks within 1 kb of the transcription start site, averaged over public experiments; at most 1,000 genes are listed

Genes ranked by mean peak score (401):
WDR74, SIRT4, C12orf57, DNAJB4, NPAS4, PARP2, POLDIP3, ZC3H10, SETD5, HEXIM1, CD68, H2BC5, P4HB, FLOT1, BMAL1, H2BC4, H2AC6, TTI2, CCDC80, KRABD2, SCRIB, DOLPP1, CALM2, AP3M2, ZBTB4,
POLR2A, THOC6, HCFC1R1, POLG2, PGP, CNOT1, H1-2, PPIA, SAV1, H2BC11, H2AC11, ZCWPW1, MEPCE, H3C15, H3C14, H2AC19, H2AC18, SNAPC5, AKR1E2, SCAF1, RRAS, DYRK1B, ARID4A, H1-4, H4C5,
TLCD2, CSKMT, C11orf98, PPP6R3, ZNF574, RAD23A, CCDC97, UBALD2, POLD1, TAGLN2, MAN2C1, SACK1E, ZNF34, SECISBP2, FAM53C, CDC25C, LENG9, PDK2, SLC44A1, PFKFB3, MTRNR2L2, H4C2, H4C16, CDK12, EIF4A1,
TYW2, EIF1, SNF8, TOB2, HBP1, MTRFR, MTHFD2, GSTA4, CHMP2A, DHX40, TAF1D, BKGD, CCDC34, KPNB1, KMT2E, TMBIM6, SLC38A2, TSLIG1, RBBP4, POLR3E, NAT10, TLCD1, CDK5RAP3, FASTKD4, MCRIP1,
LOC389831, H2BC21, H2AC20, MORF4L1, B3GALT4, MAZ, MNT, SPAG9, H2BC12, H2AC12, WRAP53, TP53, DNAJB14, SRSF5, DENND3, RCCD1, PCBP1, CSE1L, BCL7C, NTMT1, HNRNPA3, CUL7, USP17L5, USP17L30, USP17L29,
USP17L28, USP17L27, USP17L26, USP17L25, USP17L24, DDX1, NAT14, CASC3, KAT5, TXNRD1, LEKR1, CCR7, MMP24OS, MMP24-AS1-EDEM2, CALM1, H3C13, H2BC18, SRCAP, LOC730183, CLCF1, TAF9, RAD17, AK6, UBB, LRRC37A3,
VPS29, RAD9B, ARSD, USP3, PIP4K2B, C18orf32, IL11, TP53I3, MTRNR2L8, H1-3, MPND, TMEM230, RPL36A-HNRNPH2, RPL36A, BTK, HAUS5, TRIM44, EIF2D, NR1D2, NKIRAS1, H4C8, ADSS1, SUMF2, RRN3, FUS,
PLEKHG2, KLF7, ERRFI1, SRSF7, H4C15, H4C14, GARIN5B, DGCR8, PAFAH1B1, EFCAB13, RND1, NR1H2, SERTAD3, SKA2, PRR11, ARL6IP1, DDX59, YWHAZ, ZNF565, ZNF146, ZNF425, ZNF398, SCAMP3, NFE2L1, WSB1,
SYCE2, PCNA, STT3B, POR, MYADM, NR4A1, FASN, ADNP, TOB1, NOP53, ZFAND5, OPLAH, MRM1, IQSEC3, FIBP, CELSR3, RABIF, KANSL1, DUSP28, ANKMY1, SYNCRIP, LSM14A, COQ7, RHBDD1, TXN2,
HBQ1, DRC8, ZBTB5, VPS26C, RNF225, ZFYVE27, PAPOLA, ATAT1, ING5, RPS5, RBM18, MRRF, MCM7, KMT2D, KLF10, AP4M1, NOP14, GRK4, DCPS, ARL15, KIF27, RBM28, TUBB, STK25, OVCA2,
LZTR1, HEXA, DBR1, CC2D1B, SNX19, PLEKHM3, DAPK3, INAFM1, ANXA2, NARF, ZNF598, VEZF1, SDCBP, ARIH1, ZNF768, SYVN1, PPP1R15A, DCAF10, SDHAF2, PDE4A, HES4, GBA1, CPSF7, ABCA7, SPTY2D1,
LRCH3, KHSRP, UCKL1, MIS12, DERL2, CCNL1, ZNF75A, TIGD7, SUCO, CCDC88A, PKM, LANCL2, TVP23B, NSD2, ING4, DRG2, TGFB2, SUPV3L1, CPPED1, SLC35E2A, ALDH3A2, ZNF384, TTC32, NAA38, CYB5D1,
POLR3D, CLPB, WDR5B, SRA1, SMG5, NOTCH2NLC, P4HA1, H2AC21, ACYP2, LRRC24, H4C3, E2F6, PYGO2, NUCKS1, LOC101928120, FBXW4, CRTC2, SDCBP2, CCDC85B, BRCA1, LPCAT4, DNAJC25-GNG10, DNAJC25, C2orf42, SLC25A6,
SIRT5, MIEN1, LYRM1, DCUN1D3, BBS1, ANKRD40, RXRA, POLR2J2, ZWILCH, ZNF446, XKR7, RPL4, RICTOR, HERC1, TARBP2, STX16, PIGW, MYO19, MTIF2, SLC5A6, SCFD1, MRPL27, EME1, ATRAID, RBM3,
UBAP2, GGNBP2, CD320, MRPL38, BICD2, ZNF566, VPS28, RPL38, NUP62, IL4I1, FAM131A, ATF5, TEDC1, IMMP2L, BFSP1, RNF130, NFE2L2, WASHC2C, EEF1A1, ZZEF1, RNF13, HNRNPF, CYB5D2, VPS16, TBC1D5,
SURF6, PCED1A, EDC4, SLC24A1, SF3B3, INTS14, H2BC17, H2AC17, COG4, MPV17, IPO4, H4C4, WDR4, SAMD4B, PGGT1B, NOTCH2NLA, ACADVL, PDE8A, ECT2, ASXL2, S100A2, POFUT4, NHLRC1, CLTC, MSH4,
CYP11A1
